thalassemia
Danio rerio, Alliance of Genome Resources disease annotations

A microcytic anemia characterized by decreased synthesis of one or more hemoglobin polypeptide chains.

Identifier: DOID:10241
Synonyms: sickle-cell thalassemia with crisis; sickle-cell thalassemia without crisis; thalassemia Hb-S disease with crisis; thalassemia Hb-S disease without crisis; thalassemias
Parent terms: is a microcytic anemia; is a hemoglobinopathy; is a genetic disease
Child terms with annotated genes: alpha thalassemia (15); beta thalassemia (46); Delta-Thalassemia (1)
Evidence codes: IEA electronic annotation

Associated genes (6):
- tnfb (tumor necrosis factor b (TNF superfamily, member 2)): marker via orthology, IEA based on TNF (Hsa)
- il1b (interleukin 1, beta): marker via orthology, IEA based on IL1B (Hsa)
- gstm.1 (glutathione S-transferase mu, tandem duplicate 1): implicated via orthology, IEA based on GSTM1 (Hsa)
- gstm.2 (glutathione S-transferase mu tandem duplicate 2): implicated via orthology, IEA based on GSTM1 (Hsa)
- tnfa (tumor necrosis factor a (TNF superfamily, member 2)): marker via orthology, IEA based on TNF (Hsa)
- ppp1r15a (protein phosphatase 1, regulatory subunit 15A): implicated via orthology, IEA based on Ppp1r15a (Mmu)

Further genes annotated to more specific terms (57):
apoba, apobb.1, apobb.2, apoea, apoeb, atrx, bcl11aa, bcl11ab, bfb, cfb, cfbl, col1a1a, col1a1b, ephb4a, ephb4b, gata1a, gata1b, gh1, gpx1a, gpx1b, gsr, gstt1a, gstt1b, hamp, hbaa1,
hbaa2, hbae1.1, hbae4, hbba1.2, hbba2, hbs1l, hp, igfbp3, il6, ins, insb, klf1, lbr, mdfic, mhc1uba, mhc1uma, mhc1zba, mhc1zca, mhc1zda, mhc1zea, mhc1zfa, mhc1zja, mhc2d8.45b1, mhc2dab, mhc2dbb,
mhc2dcb, mhc2dgb, piezo1, pon1, smtla, smtlb, tert
